Compounds and their targets, Probes & Drugs
Organism: Homo sapiens
Each line gives the genes, then the name.

KMT2A (biochemical pActivity 4.95); MEN1 (biochemical pActivity 4.95); LMNA (biochemical pActivity 6.45) -> CETYL ALCOHOL
KMT2A (biochemical pActivity 4.95); MEN1 (biochemical pActivity 4.95); POLB (biochemical pActivity 6.55) -> PD228824
KMT2A (biochemical pActivity 4.95); MEN1 (biochemical pActivity 5.0) -> PD095913
KMT2A (biochemical pActivity 4.95); RXFP1 (biochemical pActivity 4.85) -> WAY-349577
KMT2A (biochemical pActivity 5.0) -> GI-568223
KMT2A (biochemical pActivity 5.0) -> PD231066
KMT2A (biochemical pActivity 5.0); FBA (biochemical pActivity 4.9); THRB (biochemical pActivity 8.55) -> PD229941
KMT2A (biochemical pActivity 5.0); MEN1 (biochemical pActivity 5.0) -> TEMOZOLOMIDE
KMT2A (biochemical pActivity 5.0); MEN1 (biochemical pActivity 5.0) -> LOXORIBINE
KMT2A (biochemical pActivity 5.0); MEN1 (biochemical pActivity 5.0) -> WAY-320272
KMT2A (biochemical pActivity 5.0); MEN1 (biochemical pActivity 5.0) -> WAY-270598
KMT2A (biochemical pActivity 5.0); MEN1 (biochemical pActivity 5.0) -> WAY-334053
KMT2A (biochemical pActivity 5.0); MEN1 (biochemical pActivity 5.0) -> WAY-297118
KMT2A (biochemical pActivity 5.0); MEN1 (biochemical pActivity 5.0) -> WAY-313255
KMT2A (biochemical pActivity 5.0); MEN1 (biochemical pActivity 5.0) -> Benzavir-1
KMT2A (biochemical pActivity 5.0); MEN1 (biochemical pActivity 5.0); RORC (biochemical pActivity 4.5) -> WAY-341882
KMT2A (biochemical pActivity 5.0); SKA (biochemical pActivity 5.91) -> PD225924
KMT2A (biochemical pActivity 5.05); MEN1 (biochemical pActivity 5.05) -> ALBUTOIN
KMT2A (biochemical pActivity 5.05); MEN1 (biochemical pActivity 5.05) -> PD226168
KMT2A (biochemical pActivity 5.05); MEN1 (biochemical pActivity 5.05) -> PD226368
KMT2A (biochemical pActivity 5.05); MEN1 (biochemical pActivity 5.05) -> PD226392
KMT2A (biochemical pActivity 5.05); MEN1 (biochemical pActivity 5.05) -> PD233132
KMT2A (biochemical pActivity 5.05); MEN1 (biochemical pActivity 5.05); AMPC (biochemical pActivity 6.45) -> PD226860
KMT2A (biochemical pActivity 5.05); MEN1 (biochemical pActivity 5.05); GAA (biochemical pActivity 5.15) -> PD228069
KMT2A (biochemical pActivity 5.05); MEN1 (biochemical pActivity 5.05); RAPGEF3 (cellular pActivity 5.66) -> PD047829
KMT2A (biochemical pActivity 5.1) -> PD234048
KMT2A (biochemical pActivity 5.1); MEN1 (biochemical pActivity 4.45); MAPT (biochemical pActivity 5.5) -> WAY-358035
KMT2A (biochemical pActivity 5.1); MEN1 (biochemical pActivity 5.1) -> PD231953
KMT2A (biochemical pActivity 5.1); MEN1 (biochemical pActivity 5.1); NPSR1 (biochemical pActivity 4.9) -> ML359 Analog
KMT2A (biochemical pActivity 5.1); MEN1 (biochemical pActivity 5.1); POLB (biochemical pActivity 6.95) -> PD230836
KMT2A (biochemical pActivity 5.12); MEN1 (biochemical pActivity 5.12); GRIK1 (cellular pActivity 5.3) -> NS 3694
KMT2A (biochemical pActivity 5.15); MEN1 (biochemical pActivity 5.15) -> SDZ-WAG-994
KMT2A (biochemical pActivity 5.15); MEN1 (biochemical pActivity 5.15) -> PD233519
KMT2A (biochemical pActivity 5.15); MEN1 (biochemical pActivity 5.15); GNRHR (antagonist; biochemical pActivity 9.7; cellular pActivity 9.22) -> T 98475
KMT2A (biochemical pActivity 5.15); MEN1 (biochemical pActivity 5.15); MAPT (biochemical pActivity 5.05) -> PD226242
KMT2A (biochemical pActivity 5.2); MEN1 (biochemical pActivity 5.2) -> PD020931
KMT2A (biochemical pActivity 5.2); MEN1 (biochemical pActivity 5.2) -> PD226442
KMT2A (biochemical pActivity 5.2); MEN1 (biochemical pActivity 5.2); GBA1 (biochemical pActivity 4.9) -> PD234059
KMT2A (biochemical pActivity 5.25); MEN1 (biochemical pActivity 5.25) -> (S)-Warfarin
KMT2A (biochemical pActivity 5.25); MEN1 (biochemical pActivity 5.25) -> WAY-329428
